# DNA catabolic process

Organism: Candida parapsilosis CDC317
Source: Gene Ontology annotations
Aspect: biological process
Evidence codes: IEA electronic annotation

The cellular DNA metabolic process resulting in the breakdown of DNA, deoxyribonucleic acid, one of the two main types of nucleic acid, consisting of a long unbranched macromolecule formed from one or two strands of linked deoxyribonucleotides, the 3'-phosphate group of each constituent deoxyribonucleotide being joined in 3',5'-phosphodiester linkage to the 5'-hydroxyl group of the deoxyribose moiety of the next one.

Genes annotated directly (1):
- CPAR2_603660 (uncharacterized protein): acts upstream of or within, IEA

Identifier: GO:0006308
Synonyms: DNA breakdown; DNA catabolism; DNA degradation
Parent terms: is a DNA metabolic process; is a nucleic acid catabolic process
